# perinuclear region of cytoplasm (GO:0048471)

Organism: Rattus norvegicus
Source: miEAA, GO Annotations indirect mature

microRNAs (66):
rno-let-7a-5p, rno-let-7b-5p, rno-let-7c-5p, rno-let-7d-3p, rno-let-7d-5p, rno-let-7e-5p, rno-let-7i-5p, rno-miR-1-3p, rno-miR-101a-3p, rno-miR-10b-5p, rno-miR-124-3p, rno-miR-128-3p, rno-miR-129-5p, rno-miR-133a-3p, rno-miR-133b-3p, rno-miR-134-5p, rno-miR-138-5p, rno-miR-139-5p, rno-miR-145-5p, rno-miR-146a-5p, rno-miR-15b-5p, rno-miR-16-5p, rno-miR-17-5p, rno-miR-181a-5p, rno-miR-181c-5p,
rno-miR-181d-3p, rno-miR-185-5p, rno-miR-18a-5p, rno-miR-190a-5p, rno-miR-195-5p, rno-miR-199a-5p, rno-miR-200a-3p, rno-miR-206-3p, rno-miR-21-5p, rno-miR-214-3p, rno-miR-218a-5p, rno-miR-223-3p, rno-miR-25-3p, rno-miR-26b-5p, rno-miR-27a-3p, rno-miR-27a-5p, rno-miR-27b-3p, rno-miR-290, rno-miR-292-5p, rno-miR-29a-3p, rno-miR-29b-1-5p, rno-miR-29b-3p, rno-miR-29c-3p, rno-miR-30a-5p, rno-miR-30c-5p,
rno-miR-30e-5p, rno-miR-320-3p, rno-miR-338-3p, rno-miR-34a-5p, rno-miR-351-3p, rno-miR-375-3p, rno-miR-376b-5p, rno-miR-378a-3p, rno-miR-378a-5p, rno-miR-382-5p, rno-miR-423-3p, rno-miR-494-3p, rno-miR-543-5p, rno-miR-92a-3p, rno-miR-92b-3p, rno-miR-9a-5p
